# nuclear envelope

Organism: Drosophila melanogaster
Source: FlyBase phenotype annotations (phenotypic class, or the anatomical structure affected)

Genes whose perturbation gives this phenotype (11):
- Ankle2 (Ankle2): Ankle2<A> (third instar larval stage) PMID:31735666
- ari-1 (ariadne 1): ari-1<D> (third instar larval stage) PMID:29689197; ari-1<B> (third instar larval stage) PMID:29689197; ari-1<A> (third instar larval stage) PMID:29689197
- baf (barrier to autointegration factor): baf<1> PMID:12902403
- LamC (Lamin C): LamC<EX187> (larval stage) PMID:19855837
- Nemp (Nuclear envelope integral membrane protein): Nemp<RR1> (larval stage, male) PMID:32923640
- Nup35 (Nucleoporin 35kDa): Nup35<MB02683> (larval stage) PMID:34313336; Nup35<BG01311> (larval stage) PMID:34313336
- pav (pavarotti): pav<DEAD.UASp.mGFP6> (larval stage) PMID:37163553
- PpV (Protein phosphatase V): PpV<X9> (germline clone, maternal effect, pre-blastoderm stage) PMID:31484673
- TORIP (Torsin interacting protein): TORIP<Δ11> (larval stage) PMID:34313336
- Torsin (torsin): Torsin<KO78> (larval stage) PMID:34313336
- wash (washout): wash<Δpav-tum.GFP> (larval stage) PMID:37163553
